# Meningioma

Organism: Homo sapiens
Source: Harmonizome dataset DisGeNET Gene-Disease Associations
Set type: disease
Association: gene-disease associations curated from genetic association studies
Measurement: genetic association by data aggregation from genome-wide association and other genetic association studies

A central nervous system cancer that are manifested in the central nervous system and arise from the arachnoid cap cells of the arachnoid villi in the meninges. (Human Disease Ontology, DOID_3565)

Genes (605):
ZBTB7C MEIS1 IGFBP5 DEFB1 PRLR BRIP1 MYC NOTCH2 LGR5 MSLN PIK3CB CTSL UBE2D1 RALBP1 PRDM2 EPHA1 VHL MLH1 EDNRB PDGFRB PTGDS NDRG2 KLF6 MCM7 FASN
CD44 CPA1 IL2 PTGS1 CENPF CYP1B1 CLDN1 CHEK2 SERPINE1 EPB41L3 CAPN5 KIF4A TCF12 MTHFR CASP3 CDK2 PROP1 WRN MCM4 MMP2 TOP2A KIF14 F3 IL13 EIF4A1
DOT1L MN1 IL6 LGALS1 CXCL12 MMUT CTAG1A HPRT1 MDM4 GSTM3 NFE2L2 VIP IGF2BP1 PDGFB MME RDX APC PIEZO1 NEK9 CTLA4 MMP9 XRCC1 CTSB YWHAZ RANBP2
SDHD NXT1 ETV6 LEP ERCC5 PTN EXOSC3 CFL1 TAT PLAU IFNB1 FAP OGN SMAD2 PON1 AQP5 TGFB1 RACGAP1 FLT1 SGK1 NAT2 NOS3 DCX DIABLO DVL3
EPHB2 FGFR1 CDC50B CD70 EDNRA BSG BCL2 CD34 ALDH1A3 VEGFA PAX5 MCM2 TIMP3 CXADR TGFA TRPV1 PPID ENG IGF1R PTK2 GSC2 CXCR6 GJA1 BCR DLC1
GPX1 IGF1 ALPL CALM1 RASAL1 HNRNPDL PTGER4 RASSF1 STS PGR PRKN FAS UBE2C MIA2 TAGLN2 CD69 DSP PPARA ABCC5 CD99 PLA2G1B DPP9 PTHLH MSN TRAF7
ALDH1A1 CX3CR1 PROM1 SEC23B CXCL16 TPPP2 ETFA CAPN1 HGF HLA-DQB1 LAMTOR1 MSH2 PTPA TIMP2 MDM2 TERT DNM1L ADIPOQ GNRH1 ELAVL1 CD68 GNRHR FCGR3B EEF1E1 PDLIM2
THBS1 EIF4G1 SP100 C10orf53 ALOX5 ZNF197 CCKAR STAT6 CD163 MKI67 TGM2 HLA-A MLLT10 DCT CDK1 MUC4 CYP4F3 LRRC4 CCND2 MAP1LC3B SOD3 TGFB3 ERBB4 MRPL28 AKT1
STMN1 SSTR2 SMARCE1 MET S100B ADAM23 CBLL2 PTEN HSF1 BRCA2 GSTM1 IDO2 MUC1 SRRM2 TCN2 CX3CL1 SET PTCH1 NOTCH1 AGTR2 NME1 ANPEP BMP4 MIF CFLAR
DPP8 FGF2 HLA-DRB1 TFPI2 MTRR EPAS1 PSMG1 CD274 CORO1A HRAS GCG CTNNB1 KCNH6 MMP1 SFRP1 STAT3 WT1 FOS FGF13 HFE NES DCC TUBB KLK6 TDO2
PDGFA MDK CCN2 FAT3 PCNA PIK3CD FOXM1 SMG8 CCKBR SDHC DHCR24 PTGS2 CASP8 SPARC CNR1 DMD TXN TIPARP PTTG1 EDN1 SETD2 ABCA2 HOXA3 KLF4 PPIF
MIB1 LAMC2 TNC TXNDC16 CALM3 TIMP1 SOX10 DEFA5 MEN1 CST3 SMUG1 CDKN2C GAPDH OGA CYP1A1 CSF2 SMARCB1 MAPK3 GSTT1 CD33 DDX3X AHR SMAD4 MYCN ADAMTSL3
BAP1 ITGB1 EPB41 SLC25A21 ALAD AZIN2 DUSP2 TRPV3 DHFR2 ERCC4 POLR2A NBN BICRA ERBB3 PRKCD MT-CO2 ELAVL4 CD81 EIF4A2 KLK3 JAK3 GH1 ETS1 KIF20A HPGDS
CALCA SESN2 FCGR3A CXCR4 ZEB1 PLA2G2A MLPH EBI3 CSTB NOS1 PMEL JAK1 AKAP12 HOXA7 GRB2 NDC1 VDAC2 TLR4 MAPT CDKN1C VCAN LTBP2 FGFR3 POLD1 IDO1
EPO CYP2D6 NT5E CRHR1 JAG1 ACKR3 PDCD1 CETN2 HOXA10 PPM1D NDRG4 GADD45A ROS1 VSIR RBMS3 ATM GNAS ARMC5 BCL6 PRAP1 IGF2 IGFBP2 ERBB2 CD63 MCM3
PNO1 EGFR MMP25 PAK1 S100A10 OPHN1 HMGN5 RFC1 S100A1 F13A1 MTDH MINDY4 TTR CAMKMT ABCB1 SDHB CD55 SYNM NFKB1 ESR1 BRAF PTBP1 PLG CCR6 HNRNPC
PODXL SFRP4 CTAG1B FOLR1 LARGE1 DRD1 PDGFRA PLAUR UCN MCM6 MTR CD8A A1BG IL18R1 AQP1 HIRA PGF PLB1 RAC3 MT-CO1 CETN3 VDR AP2B1 S100A6 DKK3
LINC02210-CRHR1 MGMT CDK4 SST FSCN1 ARID1A PIK3CA CLDN5 CYC1 THY1 ASL MMP11 PLA2G7 FGF9 KCNIP3 XRCC3 MAFK NPY2R VIM KCNMA1 TYK2 MAPK8 UBE2I CA9 CD276
MB UCHL1 TYMS RHBDF2 GLI1 CSF3 INS GFAP YAP1 KLLN CDC25A CCNB1 ACTB ABCC1 XDH TCEA1 NF2 RAD54L MAPK1 PRELP EIF5A PTPRJ ARID4B LMO4 RUNX3
NKX2-1 SMAD1 ZAR1 DPP4 AIP TP73 RB1 LEPR PTPRC RPL13A CD9 SMO HES1 ITGA3 ADCYAP1R1 OMD AQP4 MAK16 CKS2 TRPV4 EGFL6 APOE CADM1 TNKS NR3C1
GADL1 WWOX ANG CCK JAK2 DAB2 KIF11 CDH1 BRCA1 SMARCA1 ODC1 SEC31A MSH3 TSPAN12 CCND1 ERCC2 ATP5F1B NOS2 KRIT1 PTX3 TCL1A IGFBP7 PRL ATRAID TP63
CCL2 FCER1G SRSF11 EIF4E CRYAB CLTCL1 ENO2 ING2 COX8A AP1B1 APOA1 PIK3CG GABPA WNK2 TLE3 RPS6KB1 GOT2 SUFU S100A4 AXIN1 CCM2 MTOR SOAT1 CDKN2A NF1
SPP1 YY1 PLA2G6 RBM45 TJP1 HIF1A C1QBP SIX1 FBLN1 GSTP1 ARNT LGALS3 CBS TMEM97 MUTYH KDR KRAS NTHL1 AR CLDN7 COL1A2 BIRC5 TP53 CDK6 CDKN2B
DNMT1 GJB2 EZR ARHGAP24 MUL1 HOXA9 TXNIP TNF TCHP PSCA NHERF1 MCM5 EGF IGFBP6 PDCD10 TSPAN2 KMT2A CALM2 COL5A1 SUB1 IFNA2 CYP19A1 RAC1 IL1B AREG
CDKN1A CAV1 KIFC1 TXNRD1 LMNA

Link: https://www.disgenet.org/browser/0/1/0/C0025286
